# hippocampus stratum lacunosum

Organism: Mus musculus
Source: Alliance of Genome Resources curated wild-type expression
Aspect: anatomical structure

Genes expressed here (64):
- Usp8 (ubiquitin specific peptidase 8): (TS28, immunohistochemistry) PMID:20633544
- Cdh10 (cadherin 10): (TS28, RNA in situ) PMID:22102170
- Neo1 (neogenin): (TS28, RNA in situ) PMID:23457482; (TS28, immunohistochemistry) PMID:23457482
- Gprin1 (G protein-regulated inducer of neurite outgrowth 1): (TS28, immunohistochemistry) PMID:18729205
- Kmt5b (lysine methyltransferase 5B): (TS28, RNA in situ) PMID:36897941
- Gpr155 (G protein-coupled receptor 155): (TS28, RNA in situ) PMID:20537985
- Calb2 (calbindin 2): (TS28, immunohistochemistry) PMID:9831645
- Cdh8 (cadherin 8): (TS28, RNA in situ) PMID:22102170
- Omg (oligodendrocyte myelin glycoprotein): (TS28, immunohistochemistry) PMID:19892785
- Hcn4 (hyperpolarization-activated, cyclic nucleotide-gated K+ 4): (TS28, immunohistochemistry) PMID:25761792
- Elfn1 (leucine rich repeat and fibronectin type III, extracellular 1): (TS28, immunohistochemistry) PMID:25047565
- Cdh22 (cadherin 22): (TS27, RNA in situ) PMID:22102170
- Dcc (DCC netrin 1 receptor): (TS27, immunohistochemistry) PMID:11044395
- Jph4 (junctophilin 4): (TS28, RNA in situ) PMID:14559359
- L1cam (L1 cell adhesion molecule): (TS27, immunohistochemistry) PMID:11044395
- Syp (synaptophysin): (TS27, immunohistochemistry) PMID:22822464
- Jph3 (junctophilin 3): (TS28, RNA in situ) PMID:14559359
- Reln (reelin): (TS27, RNA in situ) PMID:11683995; (TS28, immunohistochemistry) PMID:9223338
- Sst (somatostatin): (TS28, knock-in reporter) PMID:22246433
- Hcn2 (hyperpolarization-activated, cyclic nucleotide-gated K+ 2): (TS28, immunohistochemistry) PMID:25761792
- Tenm2 (teneurin transmembrane protein 2): (TS28, RNA in situ) PMID:38713721
- Plxnc1 (plexin C1): (TS27, RNA in situ) PMID:11683995
- Slc1a3 (solute carrier family 1 (glial high affinity glutamate transporter), member 3): (TS27, RNA in situ) PMID:8601800; (TS28, RNA in situ) PMID:8601800
- Tenm4 (teneurin transmembrane protein 4): (TS28, RNA in situ) PMID:12915301; (TS28, RNA in situ) PMID:38713721; 1 more
- Pvalb (parvalbumin): (TS28, immunohistochemistry) PMID:25761792
- Adgrl1 (adhesion G protein-coupled receptor L1): (TS28, RNA in situ) PMID:38713721
- Ppt1 (palmitoyl-protein thioesterase 1): (TS28, immunohistochemistry) PMID:10611498
- Slc6a4 (solute carrier family 6 (neurotransmitter transporter, serotonin), member 4): (TS27, immunohistochemistry) PMID:19625505; (TS28, immunohistochemistry) PMID:19625505
- Epha5 (Eph receptor A5): (TS28, knock-in reporter) PMID:19326470
- Prnp (prion protein): (TS28, immunohistochemistry) PMID:20394048
- Gjc2 (gap junction protein, gamma 2): (TS28, RNA in situ) PMID:11160382
- Ptprd (protein tyrosine phosphatase receptor type D): (TS28, immunohistochemistry) PMID:27026654
- Cadps (Ca2+-dependent secretion activator): (TS28, immunohistochemistry) PMID:16506193
- Cdh7 (cadherin 7, type 2): (TS27, RNA in situ) PMID:22102170; (TS28, RNA in situ) PMID:22102170
- Cdh12 (cadherin 12): (TS27, RNA in situ) PMID:22102170; (TS28, RNA in situ) PMID:22102170
- Cadps2 (Ca2+-dependent activator protein for secretion 2): (TS28, immunohistochemistry) PMID:16506193
- Emx2 (empty spiracles homeobox 2): (TS28, immunohistochemistry) PMID:9831645
- Tenm3 (teneurin transmembrane protein 3): (TS28, immunohistochemistry) PMID:12915301; (TS28, RNA in situ) PMID:12915301; 1 more
- Cdh19 (cadherin 19, type 2): (TS27, RNA in situ) PMID:22102170
- Slc1a2 (solute carrier family 1 (glial high affinity glutamate transporter), member 2): (TS27, RNA in situ) PMID:8601800; (TS28, RNA in situ) PMID:8601800
- Cyfip1 (cytoplasmic FMR1 interacting protein 1): (TS28, immunohistochemistry) PMID:31853374
- Fat3 (FAT atypical cadherin 3): (TS27, immunohistochemistry) PMID:17131403
- Adgrl3 (adhesion G protein-coupled receptor L3): (TS28, RNA in situ) PMID:38713721
- Gnao1 (guanine nucleotide binding protein, alpha O): (TS28, immunohistochemistry) PMID:18729205
- Cdh9 (cadherin 9): (TS28, RNA in situ) PMID:22102170
- Cyfip2 (cytoplasmic FMR1 interacting protein 2): (TS28, immunohistochemistry) PMID:31853374
- Plxnd1 (plexin D1): (TS27, RNA in situ) PMID:11683995
- Rgmb (repulsive guidance molecule family member B): (TS28, RNA in situ) PMID:23457482; (TS28, immunohistochemistry) PMID:23457482
- Uri1 (URI1, prefoldin-like chaperone): (TS28, immunohistochemistry) PMID:9878255
- Efhc1 (EF-hand domain (C-terminal) containing 1): (TS28, immunohistochemistry) PMID:20015616
- Cntn2 (contactin 2): (TS27, immunohistochemistry) PMID:11044395; (TS27, immunohistochemistry) PMID:8089271
- Cdh18 (cadherin 18): (TS28, RNA in situ) PMID:22102170; (TS27, RNA in situ) PMID:22102170
- Cdh24 (cadherin-like 24): (TS27, RNA in situ) PMID:22102170; (TS28, RNA in situ) PMID:22102170
- Plppr5 (phospholipid phosphatase related 5): (TS28, immunohistochemistry) PMID:35496908
- Neurog3 (neurogenin 3): (TS28, RNA in situ) PMID:20235092
- Hcn1 (hyperpolarization activated cyclic nucleotide gated potassium channel 1): (TS28, immunohistochemistry) PMID:25761792
- Elmo2 (engulfment and cell motility 2): (TS28, RNA in situ) PMID:31521773
- Cdh20 (cadherin 20): (TS28, RNA in situ) PMID:22102170; (TS27, RNA in situ) PMID:22102170
- Bsg (basigin): (TS28, immunohistochemistry) PMID:18456655
- Cdh6 (cadherin 6): (TS27, RNA in situ) PMID:22102170
- Plxna3 (plexin A3): (TS27, RNA in situ) PMID:11683995
- Slc17a5 (solute carrier family 17 (anion/sugar transporter), member 5): (TS28, immunohistochemistry) PMID:16023578
- Rgma (repulsive guidance molecule family member A): (TS28, RNA in situ) PMID:23457482; (TS28, immunohistochemistry) PMID:23457482
- Cdh11 (cadherin 11): (TS27, RNA in situ) PMID:22102170

Identifier: EMAPA:35410
Parent terms: is a hippocampus layer
